# VMRCLCD

Organism: Homo sapiens
Source: Harmonizome dataset CCLE Cell Line Gene Expression Profiles
Set type: cell line
Association: gene-cell line associations by differential expression of gene across cell lines
Measurement: gene expression by microarray

cell line derived from lung (Cancer Cell Line Encyclopedia)

High expression (684):
MUC13, GALNT13, SRD5A2, NEURL1, LOC643085, FAHD2A, KIDINS220, MLXIP, KCNF1, SYT2, MYG1, NABP2, INA, R3HDM2, LINC00342, SCN8A, TCF15, CPLX1, COQ3, CCNC, GABARAPL3, NSFL1C, KCNIP3, KIF1A, NDUFAF4,
LOC100506691, LIN28B, APBB3, GABPB1, PANX2, PROSER3, ACAP3, MAP1A, CAD, CACNA1H, THAP4, LRFN2, KLK4, PTPRN, ANXA13, MAB21L4, PSD, SMIM8, SPRYD4, HMGB3, C2orf15, ID2, SYNE4, MAPK6, TRIM41,
PSMB2, MAPRE3, LOC728613, FAM168B, FGF13, HMX1, PDSS2, FBXL4, AGXT, GBF1, RAB40C, MLIP, STARD7, ADAM6, LCN15, PRB3, GPRIN1, RPGRIP1L, NBAS, THPO, TMEM198, MPP3, PRKAR1B, CEP85, FAM219A,
CD99L2, WDR62, RNF44, TTC39C, TRMT61B, LARGE2, ASCC3, ATG5, KRTCAP3, SPG21, PTGES3, SRPK1, APC, RSAD1, IRAK1, HDDC2, IFT140, SMARCC2, NECAP1, ANP32CP, HDHD5, UBALD1, TRIM67, ATF1, MCRIP2,
VAV2, PPM1G, FOXK2, ZC2HC1C, ZFP62, KLK3, TAAR1, LRRC27, MTCL3, NTHL1, PCYT1B, VIL1, ATF7, NDUFA10, POLR3E, HOXD9, KLK15, PREP, DNAJC14, ANGEL1, SNRPD1, CIAO2A, AP2A1, SNAP25, JPH3,
TFAP4, PRDX3, SACK1F, GP2, NEFH, MAZ, FUT9, PRB4, NUDT14, SAFB2, CARNMT1, SLC35A4, FGF12, C6orf163, TEKT2, ANGPTL3, CABP1, RPRML, RGS22, CAPNS1, NPC1L1, AKR1C4, ZNF804A, CTAG2, UBR3,
RASL10B, SMUG1, DTX3, YWHAG, BIRC6, WBP11, ROM1, MYCN, MANEAL, ECHDC1, RTN4IP1, ACTL8, NDUFA5, BAZ2A, CPA5, SLC6A17, DCTN2, ALPK3, FFAR2, DRC1, TPH2, GRIK1, DIP2B, DDX1, RFX6,
NANP, RNF111, ATP5F1B, APOBEC1, ACTL10, PRDM13, PUSL1, ISCA1, BCL7B, FUBP1, MBD6, TMEM63C, ZDHHC23, POU3F3, KCNK3, C1orf210, SLC68A1, LINC02078, PCDHA2, TAOK2, KCNQ4, TCF12, RPS6KL1, SRFBP1, KPNA6,
RNF186, CDK5R2, RIT2, CA5A, CXCL17, PID1, MBOAT2, MAP3K2, DNAJC12, SLC25A39, DNAAF5, FAM3B, CDKAL1, TGFB3, TET3, EARS2, QTRT2, GPI, DPY30, TMEM18, B4GALNT1, CNTN1, TFCP2, ABCB6, CIAO1,
SRCIN1, FOXA2, DNAJC6, LOC100507221, FOXJ1, UNKL, ZC3H18, PLEKHG5, BTBD3, ATP6V1A, TAMALIN, TXLNA, OAT, NNT, GOLT1A, EIF2B1, NXPE3, MRPL42, IRF2BP1, ATG4D, MAPK12, GSPT1, TUSC3, SMYD5, MYEF2,
TRMT11, LOC100128840, SCN2A, MRTFB, USF2, ZC3HAV1L, PGAM5, OPRD1, PFDN5, MEIOC, MAFG-AS1, DDC, BEND3, PLA2G3, LOC284379, HSD17B14, PFN2, AGO1, TMEM184A, DHX34, KCND3, HARS2, ZNF609, PLA2G12A, NAA25,
EFCC1, NUDC, NOL10, UBE4B, PIP4K2C, RAB17, CDHR3, PPP1CB, LINC00102, SFXN4, GTF3C2, KCTD13, SGSM1, COPS7B, DDX51, AMER3, NR0B2, TGM3, COL21A1, TMEM121B, DGKG, GPBAR1, PARS2, ABT1, RNF187,
MNX1, PCDHA3, CBX5, RPRM, PELP1, RASGEF1C, HACD3, DHX57, LCLAT1, GSTA1, MTTP, OR51E2, KCNH6, NRG4, ABCF1, R3HDM1, TRIM9, PDCD2L, MAPK8IP3, ALKBH6, NACA, DNM1, ART4, SLC22A12, PRRC2A,
NPLOC4, GNAO1, CBFA2T2, CIROZ, LHX6, CNNM3, CPE, MIGA1, UBE2O, HAUS5, TRPM6, CALCA, ASB4, ZBTB2, BRSK1, PDCD11, RIMKLA, GPN1, NDST4, SNX3, ZNF513, ELAPOR1, MAGEC1, CAMSAP3, PITHD1,
SUOX, NKAIN1, LINC00851, FOXJ3, PSMD14, TRPM5, ADRB1, C4BPA, ACE, TDH, PROC, CLN6, GLYR1, CHRNB2, ICE2, CELF3, IMPACT, SSTR5, SERPINA10, CTRL, SYN1, MAP3K21, PTH2R, SHTN1, MINK1,
AIRIM, FGGY, CHGB, DIP2C-AS1, LINC00226, GPIHBP1, MYO7A, VTA1, LOC145837, KDM1A, HINT3, ZBTB39, ECE2, MARCHF6, ASXL2, CDRT15L2, DAZAP2, PRODH2, BOLA3-DT, STK32C, LINC00242, KIF26B, USP45, CHRD, COL28A1,
UBXN4, ERAL1, GSE1, LOC100506851, ATP6V0E2, BSN, TNFRSF25, SLC29A2, TERT, GDF2, FASTKD1, TSPYL5, FBXO30, CTNND2, FOXA3, CYP11B2, POLR2D, APOH, LOC100506098, LOC100130452, PEX5L, KCNJ3, TARBP2, SLC5A6, HSPA9,
PTPRO, PEX5, HDAC1, SLC18B1, TM4SF4, DPY19L3, MYCNOS, RAB3B, FBXL15, ALKBH2, SIX2, PSMD11, OS9, SCG3, SMARCD1, B3GNT8, CAMK2N2, ABCA2, RBBP8, MED23, SCGN, GAL, TRIAP1, SMOC1, RMND5B,
SVIP, ELOA, EPHA7, SDHAF1, MAP6D1, VWA5B2, MARS1, STK40, GLS2, BCAT2, MLLT11, HNRNPAB, TMED5, UGT3A1, MCM3AP-AS1, SPATA17, LGI2, BRSK2, POPDC3, HILPDA, PCSK2, TMEM14A, ALOX12P2, CCNJ, POP1,
C2CD4B, HAGLR, EPHA8, KLB, FAM167A-AS1, PSMD3, PODXL2, EXO1, LSM14A, PGM5, KRT40, SEC63, CLCN1, NPRL3, SMG1, ARFGEF3, SNTG2, TIMCC, HCN4, NSD1, DCDC1, SERPINA6, LRRC71, DLL4, USP5,
TMED6, CACNA2D1, DSTNP2, NEFM, RRN3, WDCP, PDK4, DIPK1B, LINC01590, COL9A1, IL5, MLST8, TRAPPC12, PREPL, B4GALNT4, NSG2, PBX2, PACSIN1, KHDRBS2, UFD1, DAGLA, ASB8, MAML1, ARMC5, MRPL19,
ZBTB17, GC, ESPL1, MTERF4, INO80E, CAPN9, TAF11, PLA2G12B, VMA22, DOCK6, PEX10, SNAP47, ANKRD39, TMEM39B, NPAS1, ZNF146, SUPT6H, SLC39A5, PREB, IHH, CALCB, PAH, URI1, CDC34, LOC100506125,
NUP205, RNF151, WNT10B, CRB1, LARP1, GPBP1L1, UNC13A, DFFA, UQCC2, PCBP2, SULT4A1, GALK2, KLHL41, DMRT3, FGB, CPLX2, LOC283335, FLJ21369, KCNA2, SCARB1, PSMF1, AACSP1, TOMM5, MANEA, FLVCR1,
BMPR1B, TRMT6, ANKEF1, SLC25A10, CRISP2, ARHGAP39, TFRC, KCNJ8, TRUB1, UBE2QL1, BAG2, LPIN1, GAPDH, GABRG2, BOLA3, CDH12, C5, ASPNAT, MRPS5, IDS, GGTLC1, PPP3CA, PPP6R1, CENPBD1P, PCDHA9,
DICER1, SLC16A7, RNF41, DGCR11, PNISR, WDR35, BSDC1, RIMBP2, YWHAE, CASC3, MARS2, RUNDC3A, KDM1B, STX1A, MFN2, C6orf136, PRR15L, DIS3L, SLC19A2, POLR2I, NOP56, SLC18A2, LZTR1, IKZF5, BAZ2B,
SYT7, PKM, GLO1, TTC39A, RCAN3, KCNG2, SLC5A11, COPS2, CR1L, FAM227B, MIAT, MAGEC2, SLC12A7, PDXDC1, TP73, HOXD13, GCA, MRPS9, SLC9A3-OT1, OTUD3, FAM186B, SLC7A2, EMC10, CNIH2, VPS33A,
HDGF, RPH3AL, SNHG14, POU4F2, PAIP2, UBAP2L, SLC25A51, UBQLN1, TBK1, SETD1A, ATP2A2, A1CF, PDCD6, PA2G4, VPS54, CACNA1A, XPO5, RPTOR, PHF21B, C3orf80, KMT5C, COA7, JMJD8, THAP7, WHRN,
SYT4, KCNJ11, CHGA, ATF2, KIF19, FBXW7, SLC25A1, LINC00311, USP8

Low expression (712):
IPO5 UBAC2 SNRK LINC00305 CYTH1 USP4 TDRD3 PKD2L1 FBXO4 TECTB ZSWIM3 FAIM2 ZNF750 CCDC174 PCMT1 RBSN STK24 PSMG2 FREM1 CYGB NIPSNAP3B METTL18 ACOX3 SEC31B STK4
NR1H4 JMJD7 OR6A2 YWHAB SWAP70 ARL8A SFT2D1 PIK3C3 HEMK1 TSPEAR LSAMP-AS1 TMEM107 GPR34 PPP1R27 PEAK1 TMEM235 ZNF627 GIPC2 GINM1 ZBTB3 CDH20 ENTPD1 ATXN7 TMSB10 ZP2
GUCA1C ZDHHC8 LOC100506476 TPTE2P6 CEP192 ANKMY1 LGALS1 MTMR10 AICDA RALBP1 CLBA1 CA13 PRKN PLCG1 MYL12A KDSR ACADL NICN1 LOC283693 C8G INTS6-AS1 DNTTIP1 VWF PDE5A MTMR14
INAFM1 TFEC BTD ARHGEF7 PRM1 CCR2 CDC16 ACOT8 KLLN PSMA8 RBM5 LOC100132735 SNX12 CCDC12 GABRQ CHAMP1 FMO3 HTR1F FOXO3 MSANTD2 TMBIM1 C10orf55 TMEM217 ELMO2 MT1G
IFT52 CLIC5 QARS TP53RK STKLD1 LOC284865 SPINK7 B3GALT5 GPR87 FAM111A PLGRKT EFHB BRK1 LINC00314 HAND1 HEMK2 ALKBH3 ARL6IP5 SEC22C ZNF236 OR2L1P CLHC1 LINC00174 CFAP43 SLC1A2
HSF5 CYP2C18 OSCAR TLR8 TPT1 FGD5-AS1 LMNTD1 ZBED2 CNBD1 EPHA5 CCDC15 TFB1M CER1 SERINC5 CCN6 MIR29C LOC100130428 FBXL3 SYS1 CYP2C19 RIC1 CDC40 F9 AQP1 GIN1
ATP9B ARL8B MCUB XKR6 RAB9A MSS51 TMEM169 MRPS31 BICC1 TRNT1 TMF1 MST1 KATNA1 DKFZP434J0226 PDE6B IL12RB1 GH1 CCDC158 ADPRM LOC284080 MALT1 ERMARD SMIM24 EDEM1 ZDHHC20
RWDD3 PAN3-AS1 ZNF396 RP1L1 OPCML GLYATL2 SPCS1 OSER1 RIGI PUS10 KIAA0753 TRDC C8orf58 C8orf34 SLC8A3 FCAR PPP4R1L TFDP3 HCG4 USP29 IL17RC VN1R1 SPTLC2 STIMATE HACL1
RNASEH2B PRDM9 NIBAN2 FER1L4 XIST HAO1 TEP1 MED7 LAG3 SPRY4 YY2 LRRC2 CBLL2 CLN5 NLRP2 MRI1 METTL21C SLC27A1 TAB3 COMMD6 WDR91 TASOR TUBAL3 TSC22D3 SRGAP2
SAMD14 CSMD2 SMAD2 CHAT SLC24A2 CGGBP1 RASSF4 DHRS1 ANGPTL6 GABRB1 ASB3 TRIL GPALPP1 MAB21L2 TCF21 CNOT10 OLFML2A ZNF362 CYSLTR1 SCN4B UTP14C MEF2A CHSY1 ZNF445 TRIP10
CHRNB3 ZBED6 LINC00619 ALOX5AP JAK2 SUGT1 TTLL11 LOC574538 IGBP1 LOC374443 CCNG2 MYL12B RAB5A SLC10A2 CBR3 CBLN3 CAPN1 LDLRAP1 RAB33A ZBTB14 EFNA4 ZBTB24 ANKRD26P3 SUMF1 PRDM6
NR2C2 SEMA5B ANXA2R MOSPD2 C3orf38 N4BP2L2 IQGAP1 EPG5 NLRX1 NDNF RPS4Y1 TBX21 MKRN2 NPHP3 PDE3A TTPAL C22orf42 ZNF471 AMOT DDIT4L RYBP AGRP IER3IP1 C15orf32 KIF12
CELA3A MUC15 LINC00427 RIMS3 QSOX1 HBD ENC1 LOC100506882 LOC100130503 ACTR8 CDH11 TMEM272 AURKC LOC286437 GORAB FCHSD1 SLC34A2 HOOK3 MRGPRX4 UBTD1 EGR3 TRAV17 ACAA1 FMO2 LINC00319
MBD2 KLHL6 FAM201A APEH AK3 UBLCP1 PTPRB TMEM218 LOC100129034 ARHGAP6 CERT1 CLEC2D FAM120B MTRF1 ZDHHC3 LOC284950 RIPOR3 PRAC1 MYD88 LYL1 BCAR4 FIG4 IFNA1 INO80C CXCR1
TRANK1 JARID2-AS1 THUMPD3 SERTAD1 SLC17A6 SYCP1 CASTOR1 DET1 TNN LOC100652770 CCN4 LGALS3 CXXC5 PARP11 SNX18 CBL FST NDST2 OR2B6 ZNF112 LRFN4 SEC23A GJD3 DNMT3L TICAM1
ANKRA2 ARSK LOC285819 USP16 GABPA BTG4 MAGEB1 MAGI2-AS3 PLPP4 ADCY7 OTOGL BMP2K USP27X LINC00901 GAB4 MTIF3 CDKL1 SLC39A13 RAB27B ZBTB37 BIRC2 BBS12 ABI3 COG3 NXT2
HUNK TENT5D PCDHGA9 ATG7 NPR3 PAN3 LOC257396 CAHM ZAR1 CYP3A4 VWCE RBM43 C2CD2L TLR4 PTPN14 ZNF554 WFDC10B RAB12 TESPA1 GNPTG AGGF1 ZNF200 LINC00515 EHD1 ARL9
SAT2 NT5C1A MSRA POC1B SLC22A16 SLC66A2 EGFL6 CCT8 LINC02907 GLIS1 DTX2P1-UPK3BP1-PMS2P11 GAS1 CD247 LOC100506870 ZNFX1 ZCCHC18 C1orf54 RBM26-AS1 IGHV1-69 GIMAP8 TMEM128 CCNB3 EGFLAM PGM3 ACTC1
WBP4 WNT16 AVPR1A DMTN SLC7A13 ERCC2 CFAP298 POU5F2 SLC8B1 GNAI2 FAM149B1 CYP27C1 TECPR2 SHOC1 CSPG4 SNX32 PSPN DAPP1 PJA2 DMBT1 ABI3BP SUPT20H PTPN2 RALYL ENKUR
KCNN2 TSPAN14 CIB2 ING1 LAMP2 ERMN ASPN CHD6 FAXDC2 PGBDF CYSRT1 RAB32 ALG13 LOC100506172 FCRL2 DORIP1 WIPI1 CASP10 RORB OR8D1 PXK SLC35B3 LINC00445 MAT2B GNE
TPRXL C21orf91 KLHDC7B C11orf68 TMEM176A DDX43 OR2J2 OXGR1 POGLUT3 CBX3P2 SAP18 ATP2B3 ITM2B LAMA4 EIF2S1 MUC2 PTCD2 OCA2 NUDT22 MICAL1 FOXI1 GLT8D1 GNAI3 KRTAP4-9 LOC100506929
GOLGA5 NLRC4 ERP44 RPL3L TRAV12-1 ARHGEF38 IL17RD CCDC197 ABAT DNASE2B TAS2R3 OLFM4 DHPS PDCD1LG2 TXK PIWIL4 SPACA1 ZNF438 CDK7 DIRAS3 RXFP3 PDP1 EDA2R SAMD3 OGA
ARSF SCN10A TRAM1 CNTNAP1 SETX CLVS2 CACNG1 VGLL4 CAPN5 MEGF6 USH1G RASA1 LOC286367 WDFY2 BTLA OBI1 DNAJC5B TTC9C ETHE1 SCEL DOCK9 GPR61 NKG7 ZFP64 SERPINB3
PIANP HIPK4 STT3A ZMAT4 MAMSTR CHRNB1 CAB39L ITGB2 EDNRA SIGLEC17P VENTX B3GALT5-AS1 C16orf54 ERAP1 CALCR RGMA SUSD1 TMEM100 OR51B5 LOC100505784 CMTM6 XYLT2 CSN2 MUC7 REC8
LRRFIP2 ARIH2OS RPL13AP17 ACSL1 ABTB3 CILP2 FITM2 HDAC11 RFTN2 GAB1 PDYN ABCA11P TMEM43 PROM2 EIF2D HSD11B1L GNB3 NAA11 TRIM45 PRDM10-DT PDCL2 FGF1 SMYD4 RNF214 VIPR1
CRAMP1 PLXNA3 NISCH FOCAD SGCD SERINC3 VPS4B LINC00189 CPED1 ZNF211 DIS3 SEC13 KCNK15 DCPS DTWD2 OR7A5 PTGR1 IL11RA CD177 HERPUD1 PTCHD4 ZNF16 TREM2 SECTM1 ANKRD28
IFIT5 GP6 UBAC2-AS1 CKAP2 SLC7A4 TIPE1 S100A11 LIFR-AS1 PLTP SCUBE3 LILRA5 LATS2 CLDN20 WFDC2 POM121L2 MTMR6 CERS5 DIPK1C TAB2 VIP ZFYVE16 RPPH1 COPB1 TWSG1 MYC
RPL15 NPAS4 PORCN DUSP26 RAB42 BMP1 GSDMD CDKL3 LINC00308 PSMD9 WDR11 EGFR ZNF416 CD3D TRAF1 ZNF684 AGBL2 OR51B4 CRTC3 SACK1A ARAP3 TRAV9-2 SYNJ1 RHOA TMC2
OFCC1 IRGM ZNF133 BRS3 SFT2D2 TEX264 ANKRD12 LINC00310 LOC171391 MAP7D3 CETN3 UBA3
